# Nance-Horan syndrome

Organism: Homo sapiens
Source: GenCC gene-disease validity submissions

Genes (1):
- NHS (NHS actin remodeling regulator): moderate (x-linked, Ambry Genetics); definitive (x-linked, ClinGen) PMID:14564667 PMID:16357105; strong (x-linked, Labcorp Genetics (formerly Invitae)) PMID:14564667 PMID:15623749; supportive (x-linked, Orphanet) PMID:20332100; 2 more

Identifier: MONDO:0010545
